# meclinertant

Organism: Homo sapiens
Source: Probes & Drugs

Targets (7):
- FPR3 (formyl peptide receptor 3): cellular pActivity 5.3
- GPR183 (G protein-coupled receptor 183): cellular pActivity 5.2
- NT5E (5'-nucleotidase ecto): biochemical pActivity 6.91
- NTS (neurotensin): biochemical pActivity 8.6
- NTSR1 (neurotensin receptor 1): antagonist; biochemical pActivity 8.2; cellular pActivity 7.64; drug target
- NTSR2 (neurotensin receptor 2): agonist; biochemical pActivity 6.4; cellular pActivity 7.06
- SORT1 (sortilin 1): biochemical pActivity 6.62
